ZNF28 (zinc finger protein 28)
Homo sapiens, ChEA3 tissue library, colon

Content: genes co-expressed with the factor in samples of this tissue

Co-expressed genes (300):
ZNF468, ZNF701, ZNF845, ZNF808, ZNF525, ZNF765, ZNF611, ZNF813, ZNF675, ZNF141, ZNF320, ZNF254, MARVELD2, DNAJC16, GK5, TTC39B, ZNF737, ZNF529, ZNF814, PGGT1B, ZNF605, ZNF702P, PLEKHA5, UEVLD, PUS7L,
ZNF470, SLC35A3, ZNF417, DGKH, ZNF486, ZNF891, ZNF681, LRIG2, ZNF549, POC1B, ZC3H6, ZNF724, ARHGEF38, CTD-2245F17.3, PPIP5K2, ZNF573, ZNF774, ZNF321P, THAP6, ZNF480, EVI5, ZNF780B, CNOT2, ABHD18, ZFP30,
ZNF552, ZNF19, USP8, ZNF91, USF3, ZNF619, ZNF268, ZNF527, ZNF253, PLA2R1, ZNF264, SBF2, FRK, MAP3K13, ZNF816, BAZ2B, EYS, ZNF283, FAM47E, TPH1, BBIP1, ALG11, HCAR1, ZNF571, PRDM5,
ANKEF1, DNAH7, NSUN3, ZFP14, TYW5, PXMP4, RP11-504P24.3, ZNF562, SRGAP1, ZNF850, ALG10B, TMEM68, PRELID2, ZNF660, DTWD2, ZNF736, PUS10, RRN3P3, PLEKHA1, ZNF829, ZNF766, ZNF383, RP11-313J2.1, NDUFS1, TTC6,
ZNF717, ACOT11, ZNF790, PTGR2, RASEF, POLR1HASP, DLEU1, ESR2, EXPH5, ZNF169, LINC00680, MAPKAPK5, PAAF1, MPV17L, YIPF6, CCDC90B, LYRM7, CCDC125, ZNF280D, NPAP1, ZNF506, MBD5, PDP2, FAM111B, TMEM106B,
POLK, AVL9, TAB3, KRABD5, SLC30A4, SHPRH, ZNF44, CATSPERB, PDE11A, TPM3P9, CCDC144BP, ZNF587, TPTE2P2, ZC3H12B, DMAC2L, GPALPP1, USP6NL, MLANA, SCAND2P, RABGAP1L, ZNF252P, ALG14, KIF27, ZBTB37, FAM186A,
MCTP2, ZNF225, SPATA6L, SSTR2, WHAMMP3, SCAF11, TEX9, ARHGAP28, DBT, ZNF154, RP11-586D19.1, SPEF2, ANKRD30BP2, ZNF649, PKD2L2, AKR1B15, YIPF4, ZNF284, PFN1P2, FGD4, FRRS1L, SMAD2, KCNB1, TRPM7, ANKRD20A5P,
RSKR, GTF2IP7, TPTEP1, CARD14, EFCAB3, ZNF791, XIAP, DNAJB7, ZNF678, RP11-646I6.3, INTS6, ZNF564, IREB2, GPR82, CYP20A1, ZNF708, RP11-9J18.1, CTD-2554C21.2, ZNF160, MTO1, HTN3, POU5F2, WNT2B, AK9, RP11-455G16.1,
CATSPER2, CCDC38, PDE4DIP, RP11-169L17.3, HERC4, ACSL6, GDAP2, ZSCAN30, CCDC144A, ASPA, PGBD4, MAPDA, ASXL3, MAGI2, ZNF233, ARL17B, HYCC2, SBSPON, YAF2, HYAL4, GALR1, INO80D, INSL6, PIGB, ZNF8,
IYD, SLITRK5, IFT88, DIAPH2, ALPK1, SLC47A1, EMP2, FAM227A, CYB5R5, ZNF26, ANKRD45, PLEKHM3, HMBOX1, TSPAN10, ZNF345, RAB3IP, PHC3, CYB5R4, IL23R, ZNF100, ZNF788P, CTD-2311M21.2, UNC80, PDE6A, UGT8,
MDM4, DHFR2, ZNF347, ABRAXAS1, GTF2IP12, KIF6, CCDC122, RP5-1000K24.2, FAM221A, POF1B, KCNV1, HELB, RP11-111M22.2, ZNF93, HMGN2P46, RP11-507M3.1, CEP41, LCLAT1, FSIP2, AC105339.1, RP11-307A17.2, AL023806.1, SLC36A2, ORC4, SNTN,
MIGA1, ZNF382, GCC2, ZFP82, RHD, ERCC4, SFT2D2, PIAS2, ZNF385C, CH17-472G23.2, INTU, NANOG, CYP4F8, FAM228B, MTHFD2P1, RP11-483G21.3, ZSCAN12, MIPOL1, KYNU, C2orf92, EMSY, ORC2, B3GALT1, SPTLC3, KIAA1328
